MKI67+ T cell, Bile duct, Cholangiocarcinoma
Homo sapiens, CellMarker 2.0

Papers: PNOC Expressed by B Cells in Cholangiocarcinoma Was Survival Related and LAIR2 Could Be a T Cell Exhaustion Biomarker in Tumor Microenvironment: Characterization of Immune Microenvironment Combining Single-Cell and Bulk Sequencing Technology. Frontiers in immunology 2021 (PMID 33841428)
Tissue: Bile duct
Condition: Cholangiocarcinoma

Marker genes (14):
- CD3D (CD3 delta subunit of T-cell receptor complex): experiment (PMID 33841428)
- CD69 (CD69 molecule): experiment (PMID 33841428)
- CD8A (CD8 subunit alpha): experiment (PMID 33841428)
- CD8B (CD8 subunit beta): experiment (PMID 33841428)
- GZMA (granzyme A): experiment (PMID 33841428)
- GZMB (granzyme B): experiment (PMID 33841428)
- GZMH (granzyme H): experiment (PMID 33841428)
- GZMK (granzyme K): experiment (PMID 33841428)
- IFNG (interferon gamma): experiment (PMID 33841428)
- IL12R: experiment (PMID 33841428)
- LAG3 (lymphocyte activating 3): experiment (PMID 33841428)
- MKI67 (marker of proliferation Ki-67): experiment (PMID 33841428)
- PRF6: experiment (PMID 33841428)
- TOP2A (DNA topoisomerase II alpha): experiment (PMID 33841428)
